GO term: negative regulation of leukocyte adhesion to vascular endothelial cell
Species: Macaca mulatta
Database: Gene Ontology annotations
Description: Any process that stops, prevents or reduces the frequency, rate or extent of leukocyte adhesion to vascular endothelial cell.
Identifier: GO:1904995
Synonyms: down regulation of leukocyte adhesion to vascular endothelial cell; down-regulation of leukocyte adhesion to vascular endothelial cell; downregulation of leukocyte adhesion to vascular endothelial cell
Parent terms: is a negative regulation of leukocyte cell-cell adhesion; is a regulation of leukocyte adhesion to vascular endothelial cell
Regulates: negatively regulates leukocyte adhesion to vascular endothelial cell
Child terms with annotated genes: negative regulation of leukocyte tethering or rolling (2); negative regulation of leukocyte adhesion to arterial endothelial cell (1)
Aspect: biological process
Evidence codes: IBA biological aspect of ancestor

Genes annotated directly (1):
- EMCN (endomucin): involved in, IBA

Further genes annotated to more specific terms (3):
CCL21 CCL28 KLF4
